Transcription factor: ZNF567 (zinc finger protein 567)
Species: Homo sapiens
Database: DoRothEA, low-confidence levels D and E
Confidence scale: A (highest, curated) to E (lowest, predicted from motifs or co-expression)

Confidence E, positive mode of regulation (133):
CWC22 UBE2W KRABD5 TIAL1 ZNF234 ZNF420 GPATCH2L CCNT2 KIF27 MARCHF7 ZNF283 ZNF12 ZFAND1 ZMYM5 USPL1 FGFR1OP2 ZNF141 ZC3H14 ZNF529 MOSMO CDK13 ANKRD49 MED17 ZNF354B PAPOLA
RSBN1 ZNF17 EED ZBTB35 ZBTB26 TEX10 PAXBP1 FAM133B WDR33 FNBP4 OTUD6B ZNF345 ELF2 PPP4R3A ZNF263 ZNF655 THUMPD2 ZNF254 ZNF286A ZNF595 RBM48 TUBGCP4 GPALPP1 ZNF510 MYNN
OTUD4 ZNF322 PRPF39 ZNF383 TRMT13 TDG ZNF791 MSL2 ZNF654 ZNF227 ZNF37A ZBTB11 KIN TRIM52 ZBTB34 RBAK ZNF292 TSLIG2 UBE3A NSD3 ZSCAN9 ELK4 DNAJB14 KLHL28 SCYL2
ZNF260 ASB7 ZNF250 SPOPL ABHD13 ZNF264 ZNF644 ZNF354A E2F5 MAML1 ZNF776 ZNF570 PRPF38B CCDC66 ATAD2B NOL8 MATR3 BRAF AGO3 ZNF766 ZNF615 LINS1 FNTA ZFC3H1 RPS6KB1
PIBF1 ZNF140 PCID2 MCM9 C21orf91 TGDS SMAD5 SLC30A7 MED28 PTAR1 ZNF8 CHORDC1 MAP3K7 BRD10 EPM2AIP1 AEBP2 IKZF5 ZNF274 TMEM68 ZC3H11A ESCO1 ZNF571 C5orf24 ZNF550 NUP42
PRP4K RBM39 KATNBL1 DCAF17 ATG12 KIAA1586 ZCCHC8 ZNF721
